GO term: positive regulation of bone mineralization
Species: Rattus norvegicus
Database: Gene Ontology annotations
Description: Any process that activates or increases the frequency, rate or extent of bone mineralization.
Identifier: GO:0030501
Synonyms: up regulation of bone mineralization; up-regulation of bone mineralization; upregulation of bone mineralization
Parent terms: is a regulation of bone mineralization; is a positive regulation of ossification; is a positive regulation of biomineral tissue development
Regulates: positively regulates bone mineralization
Child terms with annotated genes: positive regulation of bone mineralization involved in bone maturation (3)
Aspect: biological process
Evidence codes: IBA biological aspect of ancestor; IDA direct assay; IEA electronic annotation; IEP expression pattern; IMP mutant phenotype; ISO sequence orthology; ISS sequence or structural similarity

Genes annotated directly (7):
- Bmp4 (bone morphogenetic protein 4): acts upstream of or within, ISO | involved in, IDA PMID:15352071; ISS; ISO
- Csf1r (colony stimulating factor 1 receptor): involved in, IMP PMID:18434589
- Pla2g4a (phospholipase A2 group 4A): involved in, IEP PMID:10807497
- Ptger2 (prostaglandin E receptor 2): involved in, IDA PMID:12748385
- Pth (parathyroid hormone): involved in, IDA PMID:15758479; IDA PMID:22445539; IBA; IEA; 1 more
- Slc20a2 (solute carrier family 20 member 2): involved in, ISS; IEA; ISO
- Smad3 (SMAD family member 3): involved in, IDA PMID:12096832

Genes annotated directly: involved in, IEA; ISO (7):
Bmp7, Pkdcc, Bmpr1a, Ano6, Bmp6, Kl, Fbn2

Genes annotated directly: acts upstream of or within, ISO (7):
Adrb2, Cd276, Fam20c, Fgfr3, Mia3, P2rx7, Wnt10b

Genes annotated directly: involved in, ISO (16):
Acvr1, Acvr2a, Acvr2b, Adgrv1, Atraid, Bmp2, Bmpr1b, Bmpr2, Ccn1, Isg15, Osr1, Osr2, Slc8a1, Tent5a, Tmem119, Wnt4

Genes annotated directly: involved in, ISS; ISO (8):
Gpm6b, Tfap2a, Fzd9, Nell1, Atp2b1, Alox5, Mef2c, Ptn

Further genes annotated to more specific terms (2):
Actn3, Asxl2
